Gene set: DNA conformation change (GO:0071103)
Species: Saccharomyces cerevisiae
Database: YeastEnrichr library GO Biological Process 2018
Set type: genes annotated to a Gene Ontology biological process

Genes (14):
MMS4 TOP1 RFA3 RFA1 TOP3 RAD4 HMO1 SGS1 RDH54 RMI1 RAD54 TOP2 MUS81 RFA2
